Set: rubella vaccine
Species: Homo sapiens
Database: Harmonizome dataset GAD Gene-Disease Associations
Description: disease cluster belonging to disease group immune (Genetic Association Database)
Set type: disease
Association: gene-disease associations curated from genetic association studies
Measurement: genetic association by data aggregation from genome-wide association and other genetic association studies

Genes (22):
VDR CASP10 RARG HLA-DQA1 RIGI RXRA HLA-DRB1 HLA-A TOP2B TLR3 HLA-DPA1 TRIM5 RARB MAVS HLA-DQB1 TLR4 HLA-B HLA-C HLA-DPB1 TRIM22 RARA CASP8
